# ZBTB3 (zinc finger and BTB domain containing 3)

Organism: Homo sapiens
Source: ChEA3 tissue library, breast
Content: genes co-expressed with the factor in samples of this tissue

Co-expressed genes (300):
ZNF766 RASGRP3 RNF222 ZBTB8A DFFB CFAP74 FBXO36 PDE4C SLC36A3 C5AR2 KCP LRTOMT DRAXIN CASP16P OPN4 METTL2B AC110926.4 CDH12 PIWIL3 ZNF556 ZNF554 PDCD6IPP2 LRRC57 ZNF850 ZNF674
BNIP3P28 TMEM151B DUX4L34 TYW5 OR7A1P ZNF793 ZNF283 CFAP221 MROH4P POU5F1 LRRC74B C17orf75 C15orf40 NMNAT1 CA5A RP11-270M14.1 CCDC27 FSD2 RP11-15G8.1 CHST6 ZNF383 CACNG8 MTO1 EXOC7P1 C2orf92
IGHVII-53-1 ARL11 ZAN TMEM116 RP11-176H8.1 ZNF665 LRCH3 FCRL2 FCAR RP11-492D6.3 CEP43 GEMIN6 ZNF90P3 NOS1 CATIP CSTL1 RP11-111M22.2 ZNF716 DNAAF10 AC008132.13 ZNF765 IL40 KRT42P SPRYD4 CCDC163
ARMC9 GPR83 FGFR3P1 CBFA2T2 TCEANC2 TBCCD1 FER1L5 OR7D2 SLC5A5 ZNF8 OLA1P3 CMB9-22P13.1 ATCAY C2orf81 AP4S1 CCDC62 NPFFR1 EFCAB11 NME6 RP11-548K12.6 PAAF1 MTFMT PLCXD1 USP49 RSPH10B2
RP11-804M7.1 VSIG1 DNAH9 TLCD3B ZNF713 SLC35E3 CTD-3088G3.8 RP11-2I17.1 RILPL2 TMEM235 FAAP24 BPIFB4 KCNA7 HINFP POM121L7P CTC-281F24.3 ELMOD1 MORN3 RASEF ZBTB25 LRP2BP CTD-2521M24.4 DMC1 SCAI ATP1A4
WDR93 MTCO1P25 HYPK CTB-134H23.3 FADS6 IDO2 ADRB3 ZNF726 SAG RPL18AP16 BCL2L14 BEST1 MS4A10 RPS6KA5 LYRM4 PSPN RP11-339B9.1 LRRC2 CRX MUC17 METTL6 CHST12 GABPB2 SMIM8 DPY19L2P2
ZNF396 NOS2P3 ZFP14 NKAP SIRT5 RPL29P25 ZNF445 ZDHHC24 XKR4 CCNB3P1 NANOG PKD1L2 ART4 SMG1P7 CHRNA7 SPATA31C1 ZNF430 IZUMO1 ATP1B4 CCL16 SLC25A16 OAZ3 CNR2 AC016712.1 HELB
SNX29P2 XPNPEP3 PPP5D1P RP11-169L17.3 NLRP12 SLC27A5 PDZD7 CSPG4P12 ZNF506 IGHVII-30-43 FLT3LG DACT3 HYKK KCNN3 TCF23 ZNF619 LRRTM4 RP11-404G16.2 ASB18 TSPAN10 KIAA0586 FAM153B HMGB1P8 TECTA ZNF321P
AP006285.1 AP006285.2 PSD2 RP11-266I3.1 AC010886.2 ZNF829 MANSC1 H2BC26 KIR3DX1 MSANTD1 RP11-294O2.1 RAD51D DHODH MGC2752 TMEM192 ACBD7 LRMDA ZNF70 MDS2 RGS8 KCTD19 SLC24A4 MCF2L2 RFX4 ZNF20
SLC36A2 RP11-402K9.1 TERB1 TMEM145 NPHP1 AC026954.6 ABHD18 AGBL4 ZNF891 TPTE2P2 ST3GAL2 NYAP2 ZRANB3 FBXO48 MOG IHO1 SLC19A4P SCTR AC156455.2 FAM227B ATP6V0A2 RP11-192H23.4 ABRAXAS1 LRIG2 BNIP3P37
ZNF738 DDX50P1 ADGRA1 PGPEP1L AF238378.7 ZKSCAN3 ZNF620 CIBAR1P2 SCN3B RP13-279N23.2 SEC14L6 MED18 HAP1 TMEM266 RP11-44D5.1 SPMIP5 MTND2P12 FRMPD1 CLNK AP5S1 DAPK2 MNX1 ZNF385C CA5B DNAJC24
ZNF483 SLC16A10 CNBD2 CFAP97D1 RNF125 MRNIP RP11-12A20.6 HYAL4 ZNF490 DNAL1 OPA3 CA14 ZNF684 MITD1 ZNF677 RP11-308D16.2 MRPS17P1 ZNF555 TCP10L3 RP11-124D2.7 RP11-231P20.2 PIWIL1 ZNF345 TMEM236 THAP6
